Compound: Afatinib
Species: Homo sapiens
Database: DSigDB
Evidence: ChEMBL activity

Targets (1):
- EGFR (epidermal growth factor receptor)
